Organism: Homo sapiens
Source: Harmonizome dataset GO Biological Process Annotations
Set type: biological process
Association: gene-biological process associations from curated gene annotations
Measurement: association by literature curation

Genes (12):
- FCER1A (Fc epsilon receptor Ia)
- IL1B (interleukin 1 beta)
- IL12B (interleukin 12B)
- IL18 (interleukin 18)
- PAEP (progestagen associated endometrial protein)
- ISL1 (ISL LIM homeobox 1)
- IL23A (interleukin 23 subunit alpha)
- TLR9 (toll like receptor 9)
- CD80 (CD80 molecule)
- RIGI (RNA sensor RIG-I)
- IL23R (interleukin 23 receptor)
- SYK (spleen associated tyrosine kinase)

Gene list: positive regulation of granulocyte macrophage colony-stimulating factor production
Any process that activates or increases the frequency, rate, or extent of granulocyte macrophage colony-stimulating factor production. (Gene Ontology, GO_0032725)
Link: http://amigo.geneontology.org/amigo/term/GO:0032725
